ZNF43 (zinc finger protein 43)
Homo sapiens, ChEA3 tissue library, fibroblast

Content: genes co-expressed with the factor in samples of this tissue

Co-expressed genes (300):
ZNF850, NANOG, PCDH11X, WNK3, ZNF121, RP11-255H23.2, ZNF714, ZNF525, TET1, CECR2, ADGRV1, GABRB3, CHD7, LIN28B, ZNF738, POU2F1, FAM169A, LCK, PLEKHH1, STRBP, USP44, TRIM71, ZNF681, VWDE, ESRP1,
CXADR, JMJD1C, FHIP1A, GRID2, ACVR2B, IGF2BP1, ELAVL2, TESMIN, JARID2, RP11-313J2.1, ATCAY, ZNF732, NR6A1, SALL4, ZNF730, P2RY1, SACK1F, XRCC2, GCNT2, HELLS, FZD3, LIN28A, ZNF93, ZFP42, ADD2,
CCDC88C, F11R, SORL1, RAB11FIP4, TRIM24, ZNF724, CORO2A, SALL2, ATF7IP, PRKX, CRIPTO, ZNF826P, TTC9, POLR3G, L1TD1, VASH2, B3GALT5, KLHL23, TC2N, MYO5C, ZNF678, H1-3, TOX3, CTD-2561J22.2, ZNF141,
BPTF, SET, CRIP3, ARHGAP8, OCLN, RBM47, MSH2, NUP155, MAP3K9, ARID3B, TUNAR, PREX2, PROM1, SYNE2, CALN1, DGKK, N4BP2, DCP2, SINHCAF, AIF1L, PROKR1, AASS, BEND4, ZNF788P, GNG4,
ALMS1, KNOP1, KDM6A, LRRC8B, ARFGEF3, BNIP3P9, NKAIN1, CGNL1, PRKCQ, FGFR2, RABGAP1L, TEX15, PSIP1, FHDC1, GLB1L3, KIF21B, RP5-862P8.2, PIM2, SEPHS1, USP28, ZNF462, APELA, ZNF519, CBX5, TDRP,
ZNF107, MDN1, SNRPN, PHLPP1, CAMKV, PPM1B, JADE1, KDF1, GRK3, TICRR, NASP, PLEKHG4B, CD24, CCDC141, ADCY2, ZNF813, RP11-520B13.8, ZNF544, TCERG1, IQGAP2, MAL2, MYCN, H1-6, NLRP2, INPP5F,
ZSCAN2, NLN, GPR63, KNTC1, PHF21B, ZNF708, SEMA6A, B3GALT1, PHC1, STK26, ZNF695, VRTN, PLA2G3, KLKB1, HLA-DPB2, MED12L, PAIP2B, HMGCR, RAB3IP, HSP90AB1, PAWR, HMGB3, PKIB, SLC7A3, GTF2H2,
RESF1, DENND1C, IGF2BP3, CACNA1B, ZBTB3, G3BP1, BUB1B, HLA-DOA, TERF1, DNA2, SCG3, ZNF431, IL17RD, HTR7, UBN2, HOOK1, EPHA1, PIF1, MRS2, ZNF195, NPM1, TUBB2B, GNAL, KCNG3, RP5-1155K23.4,
FNBP1L, PDE7A, LRIG2, PPAT, ZNF551, ENTREP1, RAB39A, ZNF8, COBL, SP4, IGSF21, U2SURP, SYT6, DHTKD1, TMEM125, B3GAT1, N4BP3, LIG3, UNC13A, ANKRD18CP, MBTD1, ZNF92, PPP1R16B, MSH6, GPRIN2,
CHST4, CCNB1IP1, PLCXD1, FGFBP3, LRRN1, ZNF587B, RIMS3, ZNF814, ZNF876P, RIF1, TSSC2, PAK1, GINS1, GLDC, ZDHHC22, CALB1, SMARCC1, CCND2, NLGN4X, BLM, RP11-78F17.3, RASL11B, ZNF254, SOX13, TMEM97,
UGT8, ZNF90, PCYT1B, EPCAM, BEND3, LLGL2, FUBP1, DNAH11, CBLC, ZNF486, PLCH1, MTF2, RNMT, MAP7, DSC2, WDHD1, PWWP2A, GRB7, BRWD3, HELB, ZNF626, CCDC150, ZNF253, ZMYM2, RYR2,
KLHDC7A, TMEM151B, GRHL2, RIMS4, CBX2, LRATD2, FAR2P2, PASK, RAB19, ANAPC1, IGDCC3, ZIK1, FREM2, CDH3, MCM3, PAICS, MTRNR2L1, GLS2, PTPRZ1, ZBTB44, DEPDC1B, NSUN7, MAST1, MIS18BP1, AP1M2
